Organism: Homo sapiens
Source: Enrichr library Rummagene transcription factors
Set type: gene sets mined from supplementary tables of open-access papers
Resource: https://rummagene.com/

Genes (258):
UPF2, RBM47, MATR3, HNRNPCL2, MBNL1, CELF1, PCBP2, SUGP2, PHF6, APOBEC3G, RAVER1, PUS1, EEF2, TARDBP, HNRNPL, BCCIP, SRSF9, ZNF622, SUPT6H, SF3B1, NOL12, DDX6, PABPC4, HNRNPA0, NUSAP1,
G3BP1, MTPAP, EIF3D, SUB1, FIP1L1, AARS1, DAZAP1, GRWD1, NFX1, CSTF2T, HNRNPCL4, RPS5, PKM, NUP35, SNRNP70, FASTKD1, PARN, KHSRP, TIA1, WDR43, AATF, NSUN2, RBFOX2, PABPN1, SRPK2,
IGF2BP2, DDX47, FUS, CPSF6, SRSF5, YBX3, MAK16, CSTF2, U2AF2, ETF1, HNRNPA1L2, RECQL, SRFBP1, SRSF1, DNAJC2, PA2G4, RRP9, EWSR1, DDX28, APOBEC3D, ILF3, PES1, PTBP1, STAU1, SLBP,
RBM22, DROSHA, BCLAF1, RBM17, ILF2, PNPT1, HNRNPU, HNRNPD, TRIM56, TUFM, RPS3, RBM15, FKBP4, NCBP2, UPF1, RBM39, WRN, CEBPZ, KRR1, HNRNPA1, AGGF1, NONO, RPL23A, SSB, ADAR,
DDX19B, CKAP4, PSIP1, PRPF8, SUPV3L1, DKC1, ABCF1, PPIG, SAFB2, NUFIP2, FMR1, ATP5F1C, ZC3H8, EIF4G2, GEMIN5, FTO, EIF3A, LSM11, ESF1, CPSF7, RPS2, UCHL5, SART3, EIF4A3, UBE2L5,
SRSF4, SUCLG1, LARP7, SMN2, HNRNPLL, GRSF1, FAM120A, PUM1, FASTKD2, HDGF, FUBP3, NAA15, DDX59, GLRX3, HNRNPCL1, CALR, WDR3, QKI, AUH, KHDRBS1, DDX1, HNRNPA1L3, HNRNPUL1, CCAR2, GTF2F1,
HNRNPC, RPS19, MAGOH, METAP2, EIF4B, PPIL4, PCBP1, DDX24, EFTUD2, PABPC3, ZRANB2, RBM27, DDX27, APOBEC3B, PUF60, XRCC6, TFIP11, AGO2, HLTF, ACO1, SF3A3, UTP18, SRP68, LIN28B, SERBP1,
YTHDC2, PRPF6, APOBEC3F, IGF2BP3, KIF1C, SMNDC1, PPP1R8, RACK1, MSI2, EIF2S2, DDX55, RPS10, SMN1, LARP4, SFPQ, CCDC124, RBM34, DNAJC21, DHX30, NKRF, XPO5, AGO1, GPKOW, HNRNPK, NPM1,
ASCC1, TRA2A, G3BP2, TRIP6, SLTM, SNRNP200, XRN2, RTF1, NELFE, DDX51, EIF3G, XRCC5, HNRNPAB, CCAR1, CIRBP, FASTKD4, DDX52, AKAP8L, HNRNPF, U2AF1, CNOT7, TIAL1, HNRNPA2B1, UTP3, FXR1,
AKAP8, AKAP1, MARK2, PUM2, RPS3A, STIP1, SF3B4, EIF2S1, RO60, SBDS, CPEB4, HNRNPM, TAF15, SF1, DDX5, SSRP1, AQR, DDX3X, NCBP2L, EXOSC9, HSPD1, BUD13, UBE2L3, DDX21, APOBEC3H,
EIF4G1, RBM25, BOP1, SRSF3, NIP7, RCC2, PABPC1, SND1

Gene set: PMC8972054-MSB-18-e10682-s002.xlsx-Dataset EV11-Factor KD AR
Study: PMC8972054
